microRNA set: peroxisome proliferator activated receptor binding (GO:0042975)
Species: Rattus norvegicus
Database: miEAA, GO Annotations indirect mature

microRNAs (1):
rno-miR-29a-3p
